Organism: Sus scrofa
Source: Gene Ontology annotations
Aspect: biological process
Evidence codes: IBA biological aspect of ancestor; IEA electronic annotation; ISS sequence or structural similarity

Genes annotated directly (5):
- CSRP2 (cysteine and glycine rich protein 2): involved in, IBA
- SRPK3 (SRSF protein kinase 3): involved in, ISS
- CSRP3 (cysteine and glycine rich protein 3): involved in, IBA
- CSRP1 (cysteine and glycine rich protein 1): involved in, IBA
- POGLUT1 (protein O-glucosyltransferase 1): involved in, IEA

Further genes annotated to more specific terms (113):
- DIPK2A (divergent protein kinase domain 2A)
- KLHL40 (kelch like family member 40)
- POPDC1 (popeye domain cAMP effector 1)
- PKP2 (plakophilin 2)
- MYOZ3 (myozenin 3)
- TCF21 (transcription factor 21)
- MYOZ1 (myozenin 1)
- MYOG (myogenin)
- ENG (endoglin)
- S1PR1 (sphingosine-1-phosphate receptor 1)
- SMAD7 (SMAD family member 7)
- FOXP2 (forkhead box P2)
- EFEMP2 (EGF containing fibulin extracellular matrix protein 2)
- SHH (sonic hedgehog signaling molecule)
- GATA6 (GATA binding protein 6)
- OSR1 (odd-skipped related transcription factor 1)
- DMD (dystrophin)
- STRA6 (signaling receptor and transporter of retinol STRA6)
- SVIL (supervillin)
- MYORG (myogenesis regulating glycosidase)
- LEMD2 (LEM domain nuclear envelope protein 2)
- POU4F1 (POU class 4 homeobox 1)
- ALPK2 (alpha kinase 2)
- MAML1 (mastermind like transcriptional coactivator 1)
- NOTCH1 (notch receptor 1)
- MEF2C (myocyte enhancer factor 2C)
- HAND1 (heart and neural crest derivatives expressed 1)
- SELENON (selenoprotein N)
- EGR2 (early growth response 2)
- PDGFRB (platelet derived growth factor receptor beta)
- DLL4 (delta like canonical Notch ligand 4)
- DSP (desmoplakin)
- VRK3 (VRK serine/threonine kinase 3)
- MSC (musculin)
- CCNT2 (cyclin T2)
- EDNRA (endothelin receptor type A)
- MYLK3 (myosin light chain kinase 3)
- MED1 (mediator complex subunit 1)
- NEB (nebulin)
- RYR1 (ryanodine receptor 1)
- MEGF10 (multiple EGF like domains 10)
- SHOX2 (SHOX homeobox 2)
- RBP4 (retinol binding protein 4)
- PGM5 (phosphoglucomutase 5)
- WNT3A (Wnt family member 3A)
- TNNT2 (troponin T2, cardiac type)
- NDUFV2 (NADH:ubiquinone oxidoreductase core subunit V2)
- SGCD (sarcoglycan delta)
- FRMD4B (FERM domain containing 4B)
- MYL7 (myosin light chain 7)
- BMP10 (bone morphogenetic protein 10)
- HEY2 (hes related family bHLH transcription factor with YRPW motif 2)
- TNNC1 (troponin C1, slow skeletal and cardiac type)
- RHOA (ras homolog family member A)
- PDGFRA (platelet derived growth factor receptor alpha)
- ZFPM2 (zinc finger protein, FOG family member 2)
- ZFPM1 (zinc finger protein, FOG family member 1)
- MSTN (myostatin)
- MESP1 (mesoderm posterior bHLH transcription factor 1)
- VPS54 (VPS54 subunit of GARP complex)
- CAV2 (caveolin 2)
- PPP3CB (protein phosphatase 3 catalytic subunit beta)
- TBX20 (T-box transcription factor 20)
- NKX2-6 (NK2 homeobox 6)
- FOXL2 (forkhead box L2)
- NEBL (nebulette)
- CHRNA1 (cholinergic receptor nicotinic alpha 1 subunit)
- MYLK (myosin light chain kinase)
- SMO (smoothened, frizzled class receptor)
- TGFBR1 (transforming growth factor beta receptor 1)
- FOXH1 (forkhead box H1)
- LRP2 (LDL receptor related protein 2)
- MYBPC3 (myosin binding protein C3)
- MYOCD (myocardin)
- SIK1 (salt inducible kinase 1)
- MYF5 (myogenic factor 5)
- TBX18 (T-box transcription factor 18)
- TGFB1 (transforming growth factor beta 1)
- LRRC10 (leucine rich repeat containing 10)
- SEMA3C (semaphorin 3C)
- DLL1 (delta like canonical Notch ligand 1)
- MYF6 (myogenic factor 6)
- BMP7 (bone morphogenetic protein 7)
- TGFB2 (transforming growth factor beta 2)
- ALPK3 (alpha kinase 3)
- ASB2 (ankyrin repeat and SOCS box containing 2)
- TFAP2B (transcription factor AP-2 beta)
- GREM1 (gremlin 1, DAN family BMP antagonist)
- NKX2-5 (NK2 homeobox 5)
- COL6A1 (collagen type VI alpha 1 chain)
- IRX3 (iroquois homeobox 3)
- MYLK2 (myosin light chain kinase 2)
- TNNI3 (troponin I3, cardiac type)
- ACTA1 (actin alpha 1, skeletal muscle)
- GATA5 (GATA binding protein 5)
- KLHL41 (kelch like family member 41)
- CHRND (cholinergic receptor nicotinic delta subunit)
- CFLAR (CASP8 and FADD like apoptosis regulator)
- NRAP (nebulin related anchoring protein)
- TBX5 (T-box transcription factor 5)
- PRICKLE1 (prickle planar cell polarity protein 1)
- BMP2 (bone morphogenetic protein 2)
- MYL3 (myosin light chain 3)
- SIX4 (SIX homeobox 4)
- SGCZ (sarcoglycan zeta)
- NPHS1 (NPHS1 adhesion molecule, nephrin)
- MYOD1 (myogenic differentiation 1)
- PROX1 (prospero homeobox 1)
- NPR2 (natriuretic peptide receptor 2)
- SMAD4 (SMAD family member 4)
- KDM6B (lysine demethylase 6B)
- ISL1 (ISL LIM homeobox 1)
- CNTNAP1 (contactin associated protein 1)

GO term: muscle tissue development
The progression of muscle tissue over time, from its initial formation to its mature state. Muscle tissue is a contractile tissue made up of actin and myosin fibers.
Identifier: GO:0060537
Parent terms: is a tissue development; is a animal gross anatomical part developmental process
Child terms with annotated genes: striated muscle tissue development (106); smooth muscle tissue development (11)
